ME-344
Homo sapiens, DGIdb

Targets (51):
- NDUFB10 (NADH:ubiquinone oxidoreductase subunit B10): inhibitor; ChEMBL
- NDUFA7 (NADH:ubiquinone oxidoreductase subunit A7): inhibitor; ChEMBL
- NDUFA11 (NADH:ubiquinone oxidoreductase subunit A11): inhibitor; ChEMBL
- NDUFA3 (NADH:ubiquinone oxidoreductase subunit A3): inhibitor; ChEMBL
- MT-ND2 (mitochondrially encoded NADH dehydrogenase 2): inhibitor; ChEMBL
- NDUFA10 (NADH:ubiquinone oxidoreductase subunit A10): inhibitor; ChEMBL
- NDUFV3 (NADH:ubiquinone oxidoreductase subunit V3): inhibitor; ChEMBL
- NDUFS5 (NADH:ubiquinone oxidoreductase subunit S5): inhibitor; ChEMBL
- MTOR (mechanistic target of rapamycin kinase): TTD
- NDUFB2 (NADH:ubiquinone oxidoreductase subunit B2): inhibitor; ChEMBL
- NDUFAF2 (NADH:ubiquinone oxidoreductase complex assembly factor 2): inhibitor; ChEMBL
- NDUFAF3 (NADH:ubiquinone oxidoreductase complex assembly factor 3): inhibitor; ChEMBL
- NDUFS1 (NADH:ubiquinone oxidoreductase core subunit S1): inhibitor; ChEMBL
- NDUFAF4 (NADH:ubiquinone oxidoreductase complex assembly factor 4): inhibitor; ChEMBL
- NDUFB11 (NADH:ubiquinone oxidoreductase subunit B11): inhibitor; ChEMBL
- NDUFC1 (NADH:ubiquinone oxidoreductase subunit C1): inhibitor; ChEMBL
- NDUFS8 (NADH:ubiquinone oxidoreductase core subunit S8): inhibitor; ChEMBL
- NDUFAF1 (NADH:ubiquinone oxidoreductase complex assembly factor 1): inhibitor; ChEMBL
- NDUFA5 (NADH:ubiquinone oxidoreductase subunit A5): inhibitor; ChEMBL
- NDUFV1 (NADH:ubiquinone oxidoreductase core subunit V1): inhibitor; ChEMBL
- NDUFA13 (NADH:ubiquinone oxidoreductase subunit A13): inhibitor; ChEMBL
- NDUFA1 (NADH:ubiquinone oxidoreductase subunit A1): inhibitor; ChEMBL
- NDUFB3 (NADH:ubiquinone oxidoreductase subunit B3): inhibitor; ChEMBL
- NDUFA8 (NADH:ubiquinone oxidoreductase subunit A8): inhibitor; ChEMBL
- NDUFA9 (NADH:ubiquinone oxidoreductase subunit A9): inhibitor; ChEMBL
- MT-ND1 (mitochondrially encoded NADH dehydrogenase 1): inhibitor; ChEMBL
- MT-ND4L (mitochondrially encoded NADH 4L dehydrogenase): inhibitor; ChEMBL
- NDUFB1 (NADH:ubiquinone oxidoreductase subunit B1): inhibitor; ChEMBL
- NDUFB9 (NADH:ubiquinone oxidoreductase subunit B9): inhibitor; ChEMBL
- NDUFAB1 (NADH:ubiquinone oxidoreductase subunit AB1): inhibitor; ChEMBL
- NDUFB8 (NADH:ubiquinone oxidoreductase subunit B8): inhibitor; ChEMBL
- NDUFB6 (NADH:ubiquinone oxidoreductase subunit B6): inhibitor; ChEMBL
- NDUFS2 (NADH:ubiquinone oxidoreductase core subunit S2): inhibitor; ChEMBL
- NDUFC2 (NADH:ubiquinone oxidoreductase subunit C2): inhibitor; ChEMBL
- NDUFB7 (NADH:ubiquinone oxidoreductase subunit B7): inhibitor; ChEMBL
- MT-ND3 (mitochondrially encoded NADH dehydrogenase 3): inhibitor; ChEMBL
- NDUFA12 (NADH:ubiquinone oxidoreductase subunit A12): inhibitor; ChEMBL
- MT-ND4 (mitochondrially encoded NADH dehydrogenase 4): inhibitor; ChEMBL
- COXFA4L2 (cytochrome c oxidase hypoxia associated subunit FA4L2): inhibitor; ChEMBL
- NDUFB4 (NADH:ubiquinone oxidoreductase subunit B4): inhibitor; ChEMBL
- NDUFA2 (NADH:ubiquinone oxidoreductase subunit A2): inhibitor; ChEMBL
- NDUFS6 (NADH:ubiquinone oxidoreductase subunit S6): inhibitor; ChEMBL
- NDUFV2 (NADH:ubiquinone oxidoreductase core subunit V2): inhibitor; ChEMBL
- MT-ND6 (mitochondrially encoded NADH dehydrogenase 6): inhibitor; ChEMBL
- NDUFA6 (NADH:ubiquinone oxidoreductase subunit A6): inhibitor; ChEMBL
- COXFA4 (cytochrome c oxidase associated subunit FA4): inhibitor; ChEMBL
- MT-ND5 (mitochondrially encoded NADH dehydrogenase 5): inhibitor; ChEMBL
- NDUFB5 (NADH:ubiquinone oxidoreductase subunit B5): inhibitor; ChEMBL
- NDUFS7 (NADH:ubiquinone oxidoreductase core subunit S7): inhibitor; ChEMBL
- NDUFS4 (NADH:ubiquinone oxidoreductase subunit S4): inhibitor; ChEMBL
- NDUFS3 (NADH:ubiquinone oxidoreductase core subunit S3): inhibitor; ChEMBL
